Organism: Homo sapiens
Source: miEAA, GO Annotations indirect mature

microRNAs (194):
hsa-miR-6821-3p, hsa-miR-520d-3p, hsa-miR-6856-5p, hsa-miR-505-3p, hsa-miR-215-5p, hsa-miR-6504-3p, hsa-miR-4457, hsa-miR-5011-5p, hsa-miR-8068, hsa-miR-6836-3p, hsa-miR-20a-5p, hsa-miR-629-5p, hsa-miR-6754-3p, hsa-miR-19a-3p, hsa-miR-6506-5p, hsa-miR-26b-5p, hsa-miR-412-3p, hsa-miR-4438, hsa-miR-218-5p, hsa-miR-93-3p, hsa-miR-483-3p, hsa-miR-6804-5p, hsa-miR-7151-3p, hsa-miR-939-3p, hsa-miR-7850-5p,
hsa-miR-7844-5p, hsa-miR-192-5p, hsa-miR-520e-3p, hsa-miR-4749-5p, hsa-miR-4643, hsa-miR-1277-5p, hsa-miR-520h, hsa-miR-6790-3p, hsa-let-7a-5p, hsa-miR-4747-5p, hsa-miR-877-5p, hsa-miR-466, hsa-miR-4753-3p, hsa-miR-6758-5p, hsa-miR-3201, hsa-miR-93-5p, hsa-miR-4282, hsa-miR-4706, hsa-miR-125b-2-3p, hsa-miR-5004-3p, hsa-miR-6083, hsa-miR-518a-5p, hsa-miR-3609, hsa-miR-889-3p, hsa-miR-4686,
hsa-miR-410-3p, hsa-miR-1304-3p, hsa-miR-183-3p, hsa-miR-4772-3p, hsa-miR-568, hsa-miR-519d-3p, hsa-miR-520b-3p, hsa-miR-148b-3p, hsa-miR-4791, hsa-miR-302d-3p, hsa-miR-520g-3p, hsa-miR-6843-3p, hsa-miR-129-5p, hsa-miR-5584-5p, hsa-miR-363-3p, hsa-miR-6515-3p, hsa-miR-6852-5p, hsa-miR-7159-5p, hsa-miR-890, hsa-miR-567, hsa-miR-4731-5p, hsa-miR-6837-3p, hsa-miR-6829-3p, hsa-miR-577, hsa-miR-6733-5p,
hsa-miR-302b-3p, hsa-miR-3614-5p, hsa-miR-4503, hsa-miR-190a-3p, hsa-miR-9-5p, hsa-miR-107, hsa-miR-661, hsa-miR-656-3p, hsa-miR-6859-5p, hsa-miR-1343-3p, hsa-miR-127-5p, hsa-miR-3924, hsa-miR-106a-5p, hsa-miR-150-5p, hsa-miR-6778-3p, hsa-miR-6792-5p, hsa-miR-4773, hsa-miR-766-5p, hsa-miR-4744, hsa-miR-30d-3p, hsa-miR-3659, hsa-miR-302c-3p, hsa-miR-378a-5p, hsa-miR-4803, hsa-miR-4452,
hsa-miR-6873-5p, hsa-miR-4676-5p, hsa-miR-6858-3p, hsa-miR-6826-5p, hsa-miR-877-3p, hsa-miR-545-5p, hsa-miR-21-5p, hsa-miR-640, hsa-miR-4789-5p, hsa-miR-526b-3p, hsa-miR-106b-5p, hsa-miR-1276, hsa-miR-6069, hsa-miR-5590-3p, hsa-miR-20b-5p, hsa-miR-6809-3p, hsa-miR-575, hsa-miR-6833-3p, hsa-miR-3194-3p, hsa-miR-1193, hsa-miR-3133, hsa-miR-4466, hsa-miR-6747-3p, hsa-miR-2861, hsa-miR-766-3p,
hsa-miR-4709-5p, hsa-miR-1-3p, hsa-miR-3614-3p, hsa-miR-3161, hsa-miR-5680, hsa-miR-527, hsa-miR-675-5p, hsa-miR-19b-3p, hsa-miR-17-5p, hsa-miR-6848-3p, hsa-miR-372-3p, hsa-miR-4509, hsa-miR-7158-5p, hsa-miR-3163, hsa-miR-302e, hsa-miR-519e-3p, hsa-miR-4311, hsa-miR-1207-3p, hsa-miR-2276-3p, hsa-miR-539-5p, hsa-miR-548ah-5p, hsa-miR-513b-5p, hsa-miR-30a-3p, hsa-miR-4511, hsa-miR-4796-3p,
hsa-miR-6783-3p, hsa-miR-5589-5p, hsa-miR-515-3p, hsa-miR-1305, hsa-miR-6742-3p, hsa-miR-142-5p, hsa-miR-4639-3p, hsa-miR-375-3p, hsa-miR-223-5p, hsa-miR-340-5p, hsa-miR-6791-3p, hsa-miR-302a-3p, hsa-miR-6739-5p, hsa-miR-4798-3p, hsa-miR-6794-3p, hsa-miR-1261, hsa-miR-186-3p, hsa-miR-520a-3p, hsa-miR-520c-3p, hsa-miR-30e-3p, hsa-miR-583, hsa-miR-5687, hsa-miR-3153, hsa-miR-373-3p, hsa-miR-3916,
hsa-miR-5196-5p, hsa-miR-619-5p, hsa-miR-6839-3p, hsa-miR-744-5p, hsa-miR-6796-3p, hsa-miR-512-3p, hsa-miR-5001-3p, hsa-miR-297, hsa-miR-3935, hsa-miR-3116, hsa-miR-4768-5p, hsa-miR-4778-3p, hsa-miR-33b-3p, hsa-miR-660-3p, hsa-miR-1976, hsa-miR-3125, hsa-miR-5089-5p, hsa-miR-421, hsa-miR-4789-3p

microRNA set: protein kinase C-activating G protein-coupled receptor signaling pathway (GO:0007205)
